Organism: Drosophila melanogaster
Source: Gene Ontology annotations
Aspect: molecular function
Evidence codes: IBA biological aspect of ancestor; IEA electronic annotation; IMP mutant phenotype; ISS sequence or structural similarity

Genes annotated directly (1):
- wol (wollknaeuel): enables, IMP PMID:18403407; IEA; ISS; IBA

GO term: dolichyl-phosphate beta-glucosyltransferase activity
Catalysis of the reaction: UDP-glucose + dolichyl phosphate = UDP + dolichyl beta-D-glucosyl phosphate.
Identifier: GO:0004581
Parent terms: is a UDP-glucosyltransferase activity
